Organism: Homo sapiens
Source: Enrichr library Enrichr Submissions TF-Gene Coocurrence
Set type: genes that most often occur with a transcription factor in gene lists submitted by users
Resource: http://amp.pharm.mssm.edu/Enrichr

Genes (299):
ATP6V0A1, DHX15, SRCAP, SMARCA4, MINK1, VPS13D, AUTS2, PLCB4, PLCB1, PHF8, CDKN1A, ABCB1, DDR2, PHLDB1, PKM, NEDD4L, TNRC6B, VEGFA, SZT2, UTRN, BPTF, SVIL, FN1, CDK5RAP2, ITPR2,
FGFR1, EIF4G3, EFNA2, NCOR1, ABR, KIAA1217, SIPA1L1, CHD7, LRBA, PSD3, ANKRD11, CELF2, PRRC2B, TINAGL1, SEMA4B, ATF7IP, KAT6B, ASAP2, DOCK9, TNIK, IGF1R, SMARCA2, SYNE2, MAD1L1, ERC1,
SH3PXD2A, BAZ2B, SMIM29, BHLHE40, ITPR1, ANK2, MGA, TNS1, AMBRA1, ASPH, EP300, LPIN1, POLR1B, AHNAK, CHD3, DHX8, CROCC, CUX1, TCF4, SMG1, TRIM33, ATP11A, DST, NAV2, CD44,
PICALM, RTN4, FANCI, TIAM1, VCAN, EGR1, CMIP, DAPK1, DAB2IP, WNK1, LYST, SGK1, NCOR2, ZMIZ1, SATB2, MELTF, SFI1, NAV1, INCENP, TSC1, NF2, ZFP36L1, AURKB, NRP2, FLNB,
USP9X, SMARCC1, OGDH, UBR4, SPEN, HOOK1, FASN, NDRG1, JARID2, ADAM19, MYO9B, SH3BP1, PDPK1, ABLIM1, ACACA, KIF1B, MYCBP2, BIRC6, DGKD, NSD1, EP400, ADD3, ZEB2, SPAG9, PDE4D,
GPATCH8, DDIT4, ARID1A, INO80, ARID1B, EPRS1, KIF21B, TRIO, CREBBP, GTF2I, KALRN, ANKFY1, MYO5A, PTPRD, ABCC1, PCDHGA5, DPYSL2, HHAT, CHD9, MAGI1, CELSR1, CHEK2, MTOR, AFF4, RAD54L,
HERC1, CACNA1A, NOL6, SYNE1, TRAF3, RERE, CADPS2, PDE4DIP, SLC2A1, FKBP5, POLR2A, FRY, PRKCSH, RREB1, CCDC88C, MACF1, HERC2, ZMYND8, NOTCH1, NUP210, NAPSA, MYO10, DNMT3A, NF1, EHMT1,
ARID5B, PTK2, PRRC2C, COLEC11, MADD, HYAL1, HDAC9, PRNP, GNAS, FRMD4A, TPM1, NLRP6, CAMTA1, NFIC, FOXP1, FAT1, IQSEC1, CLEC16A, ZFHX3, GPI, FRYL, FANCA, SORBS2, MICAL3, HUWE1,
LPP, DTL, TOP2A, AKAP13, APBB2, WDFY3, LRIG1, CIT, PREX1, HOOK3, KCNMA1, VPS13B, CREM, PARD3, DNPEP, SLC29A1, TNS3, AFF1, SETDB1, APP, MYH9, LRRFIP1, MTUS1, CHD2, SORL1,
DIP2B, DLG1, PIK3R1, CHD6, POGZ, PRG2, HIVEP2, ATXN1, BRCA2, ATM, CAMK2G, MEF2C, KDM2B, NSD2, PIGU, ATP2B4, EZH2, NFAT5, MAST4, PITRM1, FGFR2, ETS1, ANK3, ITSN1, DLC1,
HOOK2, ARHGAP26, DYNC1H1, RPTOR, SETD5, SPRED2, POLR1G, RUNX1, PTPRF, MTMR3, ACTN1, CTDSP2, KMT2C, CNOT1, MRTFA, CIC, BRCA1, PLEC, TSC2, KIF13B, RAPGEF1, ASAP1, GIGYF2, XPO1, PXDN,
ATP8A1, ASXL1, SMAD3, UBAP2L, NCOA3, GSE1, MYO18A, HDAC4, ADARB1, MBNL1, NCOA2, DMTF1, PKN1, ZBTB20, AGAP1, PBRM1, SORBS1, ANK1, PTP4A3, TACC2, TCF7L2, HTT, ITGA6, R3HDM1

Gene list: DEPDC5
